# positive regulation of mesenchymal stem cell proliferation

Organism: Canis lupus familiaris
Source: Gene Ontology annotations
Aspect: biological process
Evidence codes: IEA electronic annotation

Any process that activates or increases the frequency, rate or extent of mesenchymal stem cell proliferation.

Genes annotated directly: involved in, IEA (5):
TGFB1 CCNE1 VEGFC LTBP3 FERMT2

Identifier: GO:1902462
Synonyms: positive regulation of MSC proliferation; up regulation of mesenchymal stem cell proliferation; up regulation of MSC proliferation; up-regulation of mesenchymal stem cell proliferation; up-regulation of MSC proliferation; upregulation of mesenchymal stem cell proliferation
Parent terms: is a regulation of mesenchymal stem cell proliferation; is a positive regulation of stem cell proliferation
Regulates: positively regulates mesenchymal stem cell proliferation
